Flared femoral metaphysis
Homo sapiens, Human Phenotype Ontology gene annotations

Identifier: HP:0002834
Synonyms: Flared metaphysis of thigh bone
Parent terms: is a Abnormal femoral metaphysis morphology; is a Flared lower limb metaphysis

Genes with this phenotype in their diseases (5):
- COL11A2 (collagen type XI alpha 2 chain): Autosomal recessive otospondylomegaepiphyseal dysplasia (ORPHA:1427, occasional)
- COL2A1 (collagen type II alpha 1 chain): spondylometaphyseal dysplasia Algerian type (OMIM:184253)
- COMP (cartilage oligomeric matrix protein): pseudoachondroplasia (OMIM:177170)
- EZH2 (enhancer of zeste 2 polycomb repressive complex 2 subunit): Weaver syndrome (OMIM:277590)
- TRPV4 (transient receptor potential cation channel subfamily V member 4): metatropic dysplasia (OMIM:156530)
